Organism: Rattus norvegicus
Source: Alliance of Genome Resources disease annotations
Evidence codes: IEA electronic annotation

Associated genes (1):
- Lim2 (lens intrinsic membrane protein 2): implicated via orthology, IEA based on LIM2 (Hsa), Lim2 (Mmu)

Disease: cataract 19 multiple types
A cataract that has material basis in homozygous mutation in the LIM2 gene on chromosome 19q13.
Identifier: DOID:0110263
Synonyms: CATARACT 19; CTRCT19; LIM2-RELATED CONDITION
Parent terms: is a autosomal recessive disease; is a cataract
